Organism: Homo sapiens
Source: Harmonizome
Chemical-gene interactions curated from literature

PPARG (5-(3-((3-(5-methoxybenzisoxazol-3-yl)benzimidazol-1-yl)methyl)phenyl)-5-methyloxazolidinedione)
ELANE (alpha 1-Antitrypsin)
GAD1, GAD2 (3-Mercaptopropionic Acid)
CALCA, CNR1, TRPV1 (arachidonyl dopamine)
ATM, POLR2A, TP53 (3-(4-methylpiperazin)-8-oxo-8H-acenaphtho(1,2-b)pyrrole-9-carbonitrile)
DRD3 (4-iodo-N-(4-(4-(2-methoxyphenyl)piperazin-1-yl)butyl)cinnamoylamide)
LTA4H (1-(4-(benzothiazol-2-yloxy)benzyl)piperidine-4-carboxylic acid)
CYP2D6 (alpha-methyldopamine)
XDH (lithospermic acid; A benzofuran that has formula C27H22O12. (Chemical Entities of Biological Interest Ontology, CHEBI_6505))
CYP1A1, CYP1A2, HPRT1, NAT2 (2-amino-9H-pyrido(2,3-b)indole; A pyridoindole that has formula C11H9N3. (Chemical Entities of Biological Interest Ontology, CHEBI_82284))
BACE1, CCS (Aptamers, Nucleotide)
IL1B (Nalidixic Acid; A monocarboxylic acid comprising 1,8-naphthyridin-4-one substituted by carboxylic acid, ethyl and methyl groups at positions 3, 1, and 7, respectively. (Chemical Entities of Biological Interest Ontology, CHEBI_100147))
ABCC1, GCLC (buthionine sulfoximine ethyl ester)
DRD3 (((E)-N-4-(1,2,3,4-tetrahydroisoquinolin-2-yl)butyl)-3-phenylacrylamide)
SDC1, SDC4 ((2R, 3S)-2-(((4-(2-butynyloxy)phenyl)sulfonyl)amino)-N,3-dihydroxybutanamide)
NOS2, PTGS2 (N-(3-chlorophenyl)-2-(4-((2,4-dioxothiazolidin-5-ylidene)methyl)phenoxy)acetamide)
PTGS1, TBXAS1 (12-hydroxy-5,8,10-heptadecatrienoic acid)
AQP2, AVPR2, CFTR, GSK3B, MYL9, VWF (Deamino Arginine Vasopressin)
HMOX1, NFE2L2, STAT3 (2-cyano-3,12-dioxooleana-1,9(11)-dien-28-oic acid methyl amide)
CYGB, GPX1, GPX2 (linoleic acid hydroperoxide; A HPODE that is a mono-hydroperoxy derivative of linoleic acid (Chemical Entities of Biological Interest Ontology, CHEBI_78013))
TPI1 (Dihydroxyacetone Phosphate)
NADSYN1 (nicotinic acid adenine dinucleotide)
LTB4R, MPO (7-(3-(2-(cyclopropylmethyl)-3-methoxy-4-((methylamino)carbonyl)phenoxy)propoxy)-3,4-dihydro-8-propyl-2H-1-benzopyran-2-propanoic acid)
ABCC1, ABCC2 (glutathione-BPDE conjugate)
ALDH1A2 (4-phenylbenzoic acid)
MED1, NR1I2, THRA (3,3',5-triiodothyroacetic acid)
DHCR7, IL12A, IL12B, IL2RA (trans-1,4-Bis(2-chlorobenzaminomethyl)cyclohexane Dihydrochloride)
RARG (4-(4-(5,6,7,8-tetrahydro-5,5,8,8-tetramethyl-2-quinoxalinyl)-1,3-thiazol-2-yl)benzoic acid)
TNF (N-(2-thiolethyl)-2-(2-(N'-(2,6-dichlorophenyl)amino) phenyl)acetamide)
AKT1, GPER1, MAPK1, MAPK3, NR5A1 (2-(4-hydroxyphenyl)-3-phenylpent-2-enoic acid (4-(2-dimethylaminoethoxy)phenyl)amide)

Collection: CTD Gene-Chemical Interactions
